Organism: Mus musculus
Source: Alliance of Genome Resources disease annotations
Evidence codes: IEA electronic annotation; TAS traceable author statement

Associated genes (1):
- Sgcd (sarcoglycan, delta (dystrophin-associated glycoprotein)): implicated, TAS (Sgcd<tm1Mcn>) PMID:10862711; TAS (Sgcd<tm1Mcn>) PMID:28797108; TAS (Sgcd<tm1Kcam>) PMID:10481911 | implicated via orthology, IEA based on SGCD (Hsa), sgcd (Dre)

Disease: autosomal recessive limb-girdle muscular dystrophy type 2F
An autosomal recessive limb-girdle muscular dystrophy that has material basis in mutation in the sarcoglycan-delta gene (SGCD).
Identifier: DOID:0110280
Synonyms: autosomal recessive limb-girdle muscular dystrophy 6; DELTA-SARCOGLYCANOPATHY; LGMD2F; LGMDR6; limb-girdle muscular dystrophy 2F; limb-girdle muscular dystrophy due to delta-sarcoglycan deficiency
Parent terms: is a autosomal recessive limb-girdle muscular dystrophy
